PMC2680287__F1
Homo sapiens, Harmonizome dataset PFOCR Pathway Figure Associations 2024

Unraveling the complexities of the interferon response during SARS-CoV infection (Pathway Figure Optical Character Recognition, )

Study: PMC2680287
Link: https://pfocr.wikipathways.org/figures/PMC2680287__F1.html
Set type: pathway
Association: protein-pathway associations extracted from figures in published literature
Measurement: association by literature curation

Genes (52):
- CCL5 (C-C motif chemokine ligand 5)
- IFNGR2 (interferon gamma receptor 2)
- NFKB1 (nuclear factor kappa B subunit 1)
- IL1B (interleukin 1 beta)
- JAK1 (Janus kinase 1)
- IRF6 (interferon regulatory factor 6)
- IFIT2 (interferon induced protein with tetratricopeptide repeats 2)
- NFKBIB (NFKB inhibitor beta)
- NFKBIA (NFKB inhibitor alpha)
- TLR1 (toll like receptor 1)
- IFI44 (interferon induced protein 44)
- STAT1 (signal transducer and activator of transcription 1)
- OASL (2'-5'-oligoadenylate synthetase like)
- IFNAR1 (interferon alpha and beta receptor subunit 1)
- IRF2 (interferon regulatory factor 2)
- IFIT1 (interferon induced protein with tetratricopeptide repeats 1)
- CD69 (CD69 molecule)
- CXCL9 (C-X-C motif chemokine ligand 9)
- IFIH1 (interferon induced with helicase C domain 1)
- CR1 (complement C3b/C4b receptor 1 (Knops blood group))
- CD48 (CD48 molecule)
- MX1 (MX dynamin like GTPase 1)
- CD84 (CD84 molecule)
- IL6 (interleukin 6)
- IRF9 (interferon regulatory factor 9)
- IFI16 (interferon gamma inducible protein 16)
- STAT2 (signal transducer and activator of transcription 2)
- JAK2 (Janus kinase 2)
- IFNA13 (interferon alpha 13)
- IRF7 (interferon regulatory factor 7)
- PYCARD (PYD and CARD domain containing)
- IFNB1 (interferon beta 1)
- OAS1 (2'-5'-oligoadenylate synthetase 1)
- NFKB2 (nuclear factor kappa B subunit 2)
- IRF5 (interferon regulatory factor 5)
- TYK2 (tyrosine kinase 2)
- CD83 (CD83 molecule)
- NFKBIE (NFKB inhibitor epsilon)
- MX2 (MX dynamin like GTPase 2)
- CARD9 (caspase recruitment domain family member 9)
- TLR2 (toll like receptor 2)
- CCL2 (C-C motif chemokine ligand 2)
- CD86 (CD86 molecule)
- OAS2 (2'-5'-oligoadenylate synthetase 2)
- IFNG (interferon gamma)
- IFIT3 (interferon induced protein with tetratricopeptide repeats 3)
- TNF (tumor necrosis factor)
- IRF3 (interferon regulatory factor 3)
- IFNGR1 (interferon gamma receptor 1)
- ISG20 (interferon stimulated exonuclease gene 20)
- TLR3 (toll like receptor 3)
- OAS3 (2'-5'-oligoadenylate synthetase 3)
